# ZNF576 (zinc finger protein 576)

Organism: Homo sapiens
Source: ChEA3 tissue library, skin
Content: genes co-expressed with the factor in samples of this tissue

Co-expressed genes (300):
USE1, TMEM258, AC027612.6, NDUFA3, POLR2I, NDUFA7, MRPL22, NEDD8, TMEM208, NOP10, CIAO2B, COX14, TRAPPC2L, MEA1, UQCC2, ATP5MC1, LAMTOR2, COA3, OST4, WDR83OS, RANGRF, C19orf53, LAMTOR1, TMEM179B, RABEPK,
SCNM1, NDUFC1, SF3B5, ANAPC15, TIMM22, BOLA3, ROMO1, MIEN1, MRPL27, MRPL48, MRPL36, ZP3, NME1, MRPS24, SMIM26, AC024592.12, SSR4, COMMD9, UQCR10, NBDY, PRR13, POLR3K, CHCHD5, MRPL53, SEC61B,
CKLF, DGUOK, PSMB5, KRTCAP2, COMMD1, SERF2, POLR2F, PSMB3, PSME1, PDRG1, POLR2J, NME6, NDUFA2, TPI1, NUTF2, RPS19, PSMB6, MPV17, SS18L2, HIGD2A, ATP6V1F, RBX1, CWF19L1, COA4, RPP21,
ATP5PF, NDUFA13, NDUFAF3, ELOB, ATP5ME, NDUFB2, ERVK3-1, ATP5MC2, MRPL33, COX6A1, SH3BGRL3, TIMM10, SYNJ2BP-COX16, GNG5, MED18, SLC25A19, IFITM3, CCDC167, DYNLRB1, BOLA2B, NOP16, SNRNP35, DAD1, POLR2G, FAAP24,
TOMM5, MRPS33, SMIM12, PHPT1, TMA7, TXN2, TPI1P1, NSMCE1, MRPS21, SNU13, SDHAF4, CUTA, GSTT1, CHMP4A, OTUB1, EXOSC1, MRPS11, IQCC, CHCHD1, MYL6B, LAMTOR5, SDF2, TIMM17B, POLR1C, PSENEN,
NDUFB9, CIDECP1, PTRHD1, ATOX1, EMG1, MRPS17, BLOC1S1, BANF1, APOBEC3C, SPACA9, ARGFXP2, NDUFC2-KCTD14, SLIRP, LETM2, UQCC5, ORMDL2, COX17, PNKD, GEMIN7, DPCD, SMIM22, TIMM8B, MRPS7, HSCB, IFI35,
IFT22, MRPL14, EEF1AKMT1, METTL6, EIF6, SUGCT, EMC9, UROD, LSM10, BSCL2, RTL8A, PDZD11, LSM2, UXT, SEM1, LSM7, FMC1, MRPS18A, TMEM256, HSH2D, WASHC2EP, CDC26, UBL5, NDUFA12, NDUFB8,
TMEM177, FBXO6, CAMTA1, TRAPPC4, MRPL43, STX8, ATP5MF, NDUFB4, SERF1B, ANKRD13C-DT, PCGF1, MRPL17, NDUFB3, TRIAP1, SDHAF2, NDUFB10, COPS6, C14orf119, SHLD1, STYXL1, PSMD9, LRTOMT, SEC61G, RPS4Y1, MED11,
IAH1, C15orf61, NDUFA8, TSPAN31, AIMP2, CATSPER2P1, DYNLT1, POLR2L, LYRM4, NDUFS8, PET100, MTLN, RPP25L, SNRPC, PNPO, UQCRQ, PADI4, RNASEK, PIGP, NICN1, NDUFS6, ATRAID, SNRPF, PSMG3, SMDT1,
RPL36AL, SIRPB2, SNUPN, PSME2, MORN4, FAH, PRR34, PPIE, PAFAH1B3, SPCS2, FTLP3, CCDC163, RPUSD4, ISCA2, RPLP0P6, BABAM2, HAX1, NDUFA11, CCDC51, AC110926.4, ACY1, TMEM138, TMEM186, PSPN, MT-CO2,
HARBI1, COX4I1, UBE2L6, SNRPG, HINFP, COQ6, SPACA6, RNF181, TRIM16L, PAAF1, RP3-461F17.3, BCAS4, TMEM223, NMNAT1, SSBP1, IFITM1, POP5, CHURC1-FNTB, APOBEC3F, NDUFAF1, GTF3C6, DFFB, NTMT1, ELP6, SPRYD4,
CISD3, CTD-2192J16.15, MRPL57, MRPL2, ECE2, PMM1, XTBD1, AC004057.1, EXOSC7, NTPCR, GTF2A2, BLVRA, MRPL52, FIBP, MRPL40, UBE2V1, SERF1A, CCDC24, UQCR11, EIF3I, NUDT5, ATP5MJ, MRPS18B, POLE4, RP11-208G20.2
